# Oxogluric acid

Organism: Homo sapiens
Source: Probes & Drugs

Targets (6):
- OR51E2 (olfactory receptor family 51 subfamily E member 2): cellular pActivity 8.26
- SLC13A3 (solute carrier family 13 member 3): cellular pActivity 4.27
- EGLN1 (egl-9 family hypoxia inducible factor 1): biochemical pActivity 6.0
- OXGR1 (oxoglutarate receptor 1): agonist; biochemical pActivity 4.49
- MAPK1 (mitogen-activated protein kinase 1): biochemical pActivity 5.4
- NIT2 (nitrilase family member 2): substrate; covalent
